microRNA set: cell
Species: Homo sapiens
Database: miEAA, miRPathDB GO Cellular component mature

microRNAs (151):
hsa-let-7a-5p, hsa-let-7c-5p, hsa-let-7e-5p, hsa-miR-1-3p, hsa-miR-100-5p, hsa-miR-101-3p, hsa-miR-103a-3p, hsa-miR-106b-5p, hsa-miR-107, hsa-miR-10a-5p, hsa-miR-10b-5p, hsa-miR-1226-3p, hsa-miR-1229-3p, hsa-miR-125a-5p, hsa-miR-125b-5p, hsa-miR-127-5p, hsa-miR-128-3p, hsa-miR-1296-5p, hsa-miR-1301-3p, hsa-miR-130a-3p, hsa-miR-130b-3p, hsa-miR-132-3p, hsa-miR-139-5p, hsa-miR-145-5p, hsa-miR-146a-5p,
hsa-miR-148a-3p, hsa-miR-149-5p, hsa-miR-152-3p, hsa-miR-153-5p, hsa-miR-155-5p, hsa-miR-15a-5p, hsa-miR-15b-5p, hsa-miR-17-3p, hsa-miR-181b-5p, hsa-miR-185-5p, hsa-miR-186-5p, hsa-miR-18a-5p, hsa-miR-18b-5p, hsa-miR-191-5p, hsa-miR-192-5p, hsa-miR-193b-3p, hsa-miR-195-5p, hsa-miR-196a-5p, hsa-miR-199a-5p, hsa-miR-19a-3p, hsa-miR-19b-3p, hsa-miR-200b-3p, hsa-miR-200c-3p, hsa-miR-203a-3p, hsa-miR-205-5p,
hsa-miR-2054, hsa-miR-20a-5p, hsa-miR-20b-5p, hsa-miR-21-5p, hsa-miR-212-3p, hsa-miR-215-5p, hsa-miR-218-5p, hsa-miR-219b-3p, hsa-miR-222-3p, hsa-miR-23a-3p, hsa-miR-23b-3p, hsa-miR-24-3p, hsa-miR-25-3p, hsa-miR-26a-5p, hsa-miR-27a-3p, hsa-miR-27b-3p, hsa-miR-296-3p, hsa-miR-29a-3p, hsa-miR-29b-3p, hsa-miR-300, hsa-miR-301a-3p, hsa-miR-301b-3p, hsa-miR-302f, hsa-miR-3064-5p, hsa-miR-3074-5p,
hsa-miR-30a-3p, hsa-miR-30a-5p, hsa-miR-30b-5p, hsa-miR-30c-5p, hsa-miR-30d-5p, hsa-miR-30e-3p, hsa-miR-30e-5p, hsa-miR-3153, hsa-miR-3200-3p, hsa-miR-324-3p, hsa-miR-324-5p, hsa-miR-330-3p, hsa-miR-331-3p, hsa-miR-342-3p, hsa-miR-342-5p, hsa-miR-34a-5p, hsa-miR-3611, hsa-miR-3666, hsa-miR-378a-3p, hsa-miR-381-3p, hsa-miR-3915, hsa-miR-3928-3p, hsa-miR-423-3p, hsa-miR-424-5p, hsa-miR-429,
hsa-miR-4295, hsa-miR-4306, hsa-miR-4310, hsa-miR-4423-3p, hsa-miR-452-5p, hsa-miR-4644, hsa-miR-4653-3p, hsa-miR-4666a-3p, hsa-miR-4684-3p, hsa-miR-4720-3p, hsa-miR-4795-5p, hsa-miR-4804-3p, hsa-miR-484, hsa-miR-486-3p, hsa-miR-497-5p, hsa-miR-503-5p, hsa-miR-519a-3p, hsa-miR-519b-3p, hsa-miR-519c-3p, hsa-miR-519d-3p, hsa-miR-548c-3p, hsa-miR-548e-5p, hsa-miR-584-5p, hsa-miR-605-3p, hsa-miR-615-3p,
hsa-miR-633, hsa-miR-652-3p, hsa-miR-6731-5p, hsa-miR-6732-5p, hsa-miR-6733-5p, hsa-miR-6739-5p, hsa-miR-675-5p, hsa-miR-6792-5p, hsa-miR-6838-5p, hsa-miR-6878-5p, hsa-miR-7-1-3p, hsa-miR-7-2-3p, hsa-miR-711, hsa-miR-7152-5p, hsa-miR-7157-5p, hsa-miR-744-5p, hsa-miR-8085, hsa-miR-877-3p, hsa-miR-92a-1-5p, hsa-miR-92a-2-5p, hsa-miR-92b-3p, hsa-miR-935, hsa-miR-96-5p, hsa-miR-98-5p, hsa-miR-99a-5p,
hsa-miR-99b-3p
